# mmu-miR-212-3p

Organism: Mus musculus
Source: RegNetwork

Targets (475):
Sox11, Olfm1, Sucla2, Xpr1, Teddm2, Dennd11, Fpgs, Scn3a, Kdm5b, Kcnc1, Tut4, Osbpl8, Gpr137, Adgrl4, Slc25a14, Prickle2, Zeb2, Rb1, Trim2, Dvl2, Trib2, Flot1, Nkap, Eif4g2, Prl8a1,
Mcpt2, Paip2, Mapt, Ltn1, Icam2, Fmr1, Utp18, Srebf1, Hapln1, Uba2, Tmem80, Slc6a1, Dock4, Bclaf1, Spry1, Tent4b, Klhl11, Dennd2c, Gdf5, Bnip2, Tgm3, Kcnk2, Plpp2, Ascc3, Psmd12,
Qtman, Mpz, Daam1, Gphb5, Wt1, Lin28b, Sec24a, Tcf7l2, Togaram1, Adcy9, Arap3, Col19a1, Mrps18b, Timm9, Acad9, Sppl3, Vamp8, Adamts5, Tshz3, Otud7b, Kif5a, Ace2, Enpep, Sema4g, Tbc1d30,
Ighmbp2, Mmp9, Myc, Dcc, Vasn, Cemip2, Sparcl1, Zbtb32, Nin, Foxa1, Eif4a2, Nsd3, Utrn, Kxd1, Rpsa, Ptbp2, Atf2, Kirrel2, Klhdc10, Slc25a20, Dnaja2, Nacc2, Plagl2, Ndufa2, Hic2,
Cebpe, Adamts6, Hmgxb4, Ctdspl2, Hdac3, Nfya, Cracd, Bnc2, Pik3r1, Tbp, Gpatch2, Sec62, Rc3h2, Rgs7bp, Hnrnpm, Gnb1, Mettl3, Neil2, Zfp644, Baz1a, Eif5a2, Faxc, Rpl13a, Tgfa, Satb2,
Tsnax, Aebp2, Scaper, Glmp, Elovl7, Cd164, Zfyve1, Zfp395, Sall1, Rrad, Pom121, Proser2, Arih1, Tsn, Cldn1, Bcl6b, Acsl4, Mideas, Amd1, Bltp3b, Pfn2, Ctdnep1, Large1, Ophn1, Rae1,
Stk16, Klra5, Pacrg, Bri3, Lrrfip1, Dedd, Nova1, Sox6, Tln2, Mip, Tnp2, Dexi, Rfx3, Sltm, Sec16a, Nckap5, Nmnat2, Smad2, Dnajb5, Srsf1, Tab2, Spry2, Atp5mc3, Dpp3, Gpd2,
Insm1, Arid1b, Ddx19b, Ywhag, Rhbg, Hfm1, Sestd1, Nrep, Mbd5, Cecr2, Baalc, Cbfa2t2, Qki, Crtac1, Rab15, Amd2, Gpat3, Rab6b, Tmeff1, Mga, R3hdm4, Itga9, Cracdl, Rdx, Ubap1,
Gpc3, Map3k12, Mthfd2, Col6a4, Dazap2, Arid2, Mycbp2, Chkb, Dapp1, Scamp1, Arx, Snx18, Snrpb, Etnk1, Tsc22d3, Setdb1, Dynll2, Hnrnpu, Ilrun, Zbtb17, Taf4, Elavl4, Trir, Kdm5a, Orai3,
Zbtb34, Klra6, Cblb, Nppb, Brca1, Arid1a, Slc30a6, Crk, Med9, Lin9, Aff4, Cebpz, Znhit1, Ier5, Prr15, Mppe1, Arhgef40, Dyrk2, Trmt11, Cstf3, Mapk1, Pwwp2a, Dnmt3a, Clasrp, Chchd2l2,
Rybp, Mex3b, Sox5, Appl2, Tmem161b, Megf11, Setd5, Gm4956, Stat4, Atp6v0d1, Psma2, Foxo3, Snx11, Syn2, Fam184a, Snx30, Gigyf1, Cacnb4, Taok1, Sh2b1, Prrt2, Npas4, Rasa1, Zfp821, Ndn,
Btg2, Wif1, Mecp2, Mef2c, Gmds, Rrm2b, Pspc1, Gna13, Slc24a2, Nfat5, Atp6v0c, Caprin1, Nfib, Mepce, Mtf2, Creg2, Nlrp9b, Zfc3h1, Uevld, Ap4e1, Rfc1, Pramel5, Cldn10, Mon1a, Mup3,
Platr28, Rpp25l, Actb, Fam117b, Spdya, Dnaaf9, Pid1, Rras2, Fgfr2, Dusp9, Lyn, Cacna2d1, Nav1, Kif1b, Ppp1r12a, Cmtr1, Klhl28, Pprc1, Tamalin, Sirt1, Ube2d2a, Foxp2, Ppp1r21, Klf8, Slc31a2,
Itch, Pcdh10, Runx1t1, Bcl7b, Gmfb, Gnl1, Nck1, Scn1a, Lzts3, Zfp474, Plekha1, Ntng1, Fnbp1l, Zfp593, Sema6a, Clmn, Vgf, Pea15a, Tex264, Azin1, Rassf3, Arhgap26, Gata2, Nckipsd, Fbxw11,
Fbxl20, Papola, Tmem176b, Fam91a1, Pten, Rnaseh2c, Cytl1, Zdhhc20, Taf15, Etv3, Anp32a, Kif26a, Arhgef11, Btaf1, Tmcc3, Gxylt2, Dcun1d3, Elf2, Fkbp2, Rbm18, Kcnj2, Samtor, Elf1, Ubl3, Smim8,
Tmtc2, H2az1, Wscd1, Usp9x, Kcna6, Fam133b, Shh, Isl1, Hmga2, Mex3a, Glcci1, Lsm11, Homer1, Pgm5, Fam167a, Mrps33, Maf, Sos1, Hsd17b6, Zfx, 2510039O18Rik, Phactr1, Ppp2r5c, Atxn2, Kcnj12,
Tomm7, Kif20b, Kcmf1, Mex3c, Ncald, Dmwd, Rap2b, Mapk8, Ep300, Tdrd7, Arhgef9, Grm3, E330018D03Rik, Vcam1, Srgap3, Cfl2, Colq, Tjap1, Ttc14, Vcan, Def6, Csde1, Pnrc1, Ppfibp1, Slc8a1,
Arhgap32, Asb1, Lmnb2, Phka1, Phf20l1, Myot, Sptssa, Zbtb18, 2310022A10Rik, Pxn, Sephs1, Kcnv1, Ppm1g, Dab1, Calu, Ahsa2, Rbm27, Cc2d1b, Hbegf, Vrk3, Jpt1, Mrps12, Hao1, Frs2, Gtf2h1,
Eif1b, Slc6a14, Prl8a9, Mapkbp1, Lemd3, Cnih1, Desi2, Sap30l, Fubp1, Pdia6, H3f3b, Cbll1, Tsen34, Zfp516, Vmp1, Dock7, Ott, Rnf6, Slc38a9, Pde7a, Tcf7l1, Fam76b, Fam114a2, Celf2, Pnn
